mandibulofacial dysostosis, Guion-Almeida type
Xenopus laevis, Alliance of Genome Resources disease annotations

A syndrome characterized by progressive microcephaly, micrognathia, microtia, dysplastic ears, preauricular skin tags, speech delay, significant developmental delay, midface and malar hypoplasia.

Identifier: DOID:0080196
Synonyms: growth and mental retardation, mandibulofacial dysostosis, microcephaly, and cleft palate; mandibulofacial dysostosis-microcephaly syndrome; mandibulofacial dysostosis with microcephaly; MFDGA; MFDM; MFDM syndrome
Parent terms: is a autosomal dominant disease; is a intellectual disability; is a microcephaly; is a syndrome; is a Mandibulofacial Dysostosis
Evidence codes: IEA electronic annotation

Associated genes (2):
- eftud2.L (elongation factor Tu GTP binding domain containing 2 L homeolog): implicated via orthology, IEA based on EFTUD2 (Hsa)
- eftud2.S (elongation factor Tu GTP binding domain containing 2 S homeolog): implicated via orthology, IEA based on EFTUD2 (Hsa)
